Organism: Homo sapiens
Source: Harmonizome dataset TISSUES Curated Tissue Protein Expression Evidence Scores
Set type: tissue
Association: protein-tissue associations by integrating evidence from manual literature curation
Measurement: association by literature curation

Genes (25):
- RIPK2 (receptor interacting serine/threonine kinase 2)
- PQBP1 (polyglutamine binding protein 1)
- CD47 (CD47 molecule)
- TP53 (tumor protein p53)
- PRSS1 (serine protease 1)
- CNPY2 (canopy FGF signaling regulator 2)
- VMA12 (vacuolar ATPase assembly factor VMA12)
- CTSE (cathepsin E)
- NAA15 (N-alpha-acetyltransferase 15, NatA auxiliary subunit)
- RRP7A (ribosomal RNA processing 7 homolog A)
- UBE2E3 (ubiquitin conjugating enzyme E2 E3)
- PLAAT4 (phospholipase A and acyltransferase 4)
- TMCO1 (transmembrane and coiled-coil domains 1)
- BRI3 (brain protein I3)
- TSHR (thyroid stimulating hormone receptor)
- EMCN (endomucin)
- CBLC (Cbl proto-oncogene C)
- MUC17 (mucin 17, cell surface associated)
- HLA-E (major histocompatibility complex, class I, E)
- LGALS3 (galectin 3)
- PPHLN1 (periphilin 1)
- RAMAC (RNA guanine-7 methyltransferase activating subunit)
- RARRES2 (retinoic acid receptor responder 2)
- TACC1 (transforming acidic coiled-coil containing protein 1)
- ENTPD4 (ectonucleoside triphosphate diphosphohydrolase 4)

Gene list: adenocarcinoma cell line
